Organism: Homo sapiens
Source: Harmonizome dataset Pathway Commons Protein-Protein Interactions
Set type: interacting protein
Association: protein-protein associations from low-throughput or high-throughput protein-protein interaction data
Measurement: association by data aggregation

Genes (4):
DVL2, ZDHHC17, DVL1, DVL3

Set: CTHRC1
collagen triple helix repeat containing 1. This locus encodes a protein that may play a role in the cellular response to arterial injury through involvement in vascular remodeling. Mutations at this locus have been associated with Barrett esophagus and esophageal adenocarcinoma. Alternatively spliced transcript variants have been described. [provided by RefSeq, Jan 2012] (NCBI Entrez Gene Database, 115908)
Link: http://www.ncbi.nlm.nih.gov/gene/115908
